# lateral meningocele syndrome

Organism: Homo sapiens
Source: Rat Genome Database disease ontology annotations
Evidence codes: EXP inferred from experiment; IAGP association of genotype and phenotype

A syndrome characterized by facial anomalies, hyperextensibility, hypotonia, and meningocele-related neurologic dysfunction that has material basis in heterozygous mutation in the NOTCH3 gene on chromosome 19p13.12.

Genes annotated directly (1):
- NOTCH3 (notch receptor 3): EXP from CTD; IAGP from ClinVar; IAGP from OMIM; 13 more

Identifier: DOID:0111343
Synonyms: Lehman syndrome; LMNS; LMS
Parent terms: is a autosomal dominant disease; is a meningocele; is a syndrome; is a Multiple Abnormalities
